Organism: Xenopus tropicalis
Source: Gene Ontology annotations
Aspect: cellular component
Evidence codes: IBA biological aspect of ancestor; IEA electronic annotation; ISS sequence or structural similarity

Genes annotated directly (5):
- kxd1 (KxDL motif containing 1): part of, ISS
- bloc1s5 (biogenesis of lysosomal organelles complex 1 subunit 5): part of, IEA; IBA
- pi4k2a (phosphatidylinositol 4-kinase type 2 alpha): part of, ISS
- snapin (SNAP-associated protein): part of, IEA; IBA
- bloc1s1 (biogenesis of lysosomal organelles complex 1 subunit 1): part of, IEA; IBA

Genes annotated directly: part of, IBA (5):
- bcas4 (breast carcinoma amplified sequence 4)
- bloc1s2 (biogenesis of lysosomal organelles complex-1, subunit 2)
- bloc1s3 (biogenesis of lysosomal organelles complex-1, subunit 3)
- bloc1s4 (biogenesis of lysosomal organelles complex-1, subunit 4, cappuccino)
- dtnbp1 (dystrobrevin binding protein 1)

GO term: BLOC-1 complex
A protein complex required for the biogenesis of specialized organelles of the endosomal-lysosomal system, such as melanosomes and platelet dense granules. Many of the protein subunits are conserved between mouse and human; the mouse complex contains the Pallidin, Muted, Cappuccino, Dysbindin, Snapin, BLOS1, BLOS2, AND BLOS3 proteins.
Identifier: GO:0031083
Parent terms: is a BLOC complex
